# cysteine-type endopeptidase inhibitor activity involved in apoptotic process

Organism: Canis lupus familiaris
Source: Gene Ontology annotations
Aspect: molecular function
Evidence codes: IBA biological aspect of ancestor; IEA electronic annotation; ISS sequence or structural similarity

Binds to and stops, prevents or reduces the activity of a cysteine-type endopeptidase involved in the apoptotic process.

Genes annotated directly (1):
- BIRC5 (baculoviral IAP repeat containing 5): enables, ISS

Genes annotated directly: enables, IBA; IEA (4):
- HSF4 (heat shock transcription factor 4)
- BIRC7 (baculoviral IAP repeat containing 7)
- BIRC2 (baculoviral IAP repeat containing 2)
- BIRC3 (baculoviral IAP repeat containing 3)

Genes annotated directly: enables, IEA (6):
- CD27 (CD27 molecule)
- GAS6 (growth arrest specific 6)
- TNFAIP8 (TNF alpha induced protein 8)
- TNFSF14 (TNF superfamily member 14)
- VIL1 (villin 1)
- XIAP (X-linked inhibitor of apoptosis)

Identifier: GO:0043027
Parent terms: is a cysteine-type endopeptidase regulator activity involved in apoptotic process
